Compound: INDY
Species: Homo sapiens
Database: Probes & Drugs

Targets (11):
- CSNK1E (casein kinase 1 epsilon): cellular pActivity 5.53
- DYRK3 (dual specificity tyrosine phosphorylation regulated kinase 3): cellular pActivity 7.08
- CLK4 (CDC like kinase 4): cellular pActivity 7.96
- CLK3 (CDC like kinase 3): cellular pActivity 5.32
- DYRK1A (dual specificity tyrosine phosphorylation regulated kinase 1A): biochemical pActivity 6.62; cellular pActivity 6.43
- CLK2 (CDC like kinase 2): cellular pActivity 6.5
- GSK3B (glycogen synthase kinase 3 beta): biochemical pActivity 5.78; cellular pActivity 5.36
- DYRK1B (dual specificity tyrosine phosphorylation regulated kinase 1B): biochemical pActivity 6.62; cellular pActivity 6.72
- DYRK2 (dual specificity tyrosine phosphorylation regulated kinase 2): cellular pActivity 6.65
- CLK1 (CDC like kinase 1): biochemical pActivity 8.12; cellular pActivity 7.36
- DYRK4 (dual specificity tyrosine phosphorylation regulated kinase 4): cellular pActivity 6.05
